# carbon-carbon lyase activity

Organism: Drosophila melanogaster
Source: Gene Ontology annotations
Aspect: molecular function
Evidence codes: IEA electronic annotation

Catalysis of the cleavage of C-C bonds by other means than by hydrolysis or oxidation, or conversely adding a group to a double bond.

Genes annotated directly: enables, IEA (11):
- amd (alpha methyl dopa-resistant)
- b (black)
- CG1486 (uncharacterized protein)
- CG5618 (uncharacterized protein)
- Ddc (Dopa decarboxylase)
- Gad1 (Glutamic acid decarboxylase 1)
- Hacl (2-hydroxyacyl-CoA lyase)
- Hdc (Histidine decarboxylase)
- Sply (Sphingosine-1-phosphate lyase)
- Tdc1 (Tyrosine decarboxylase 1)
- Tdc2 (Tyrosine decarboxylase 2)

Further genes annotated to more specific terms (28):
- Odc2 (Ornithine decarboxylase 2)
- Pepck2 (Phosphoenolpyruvate carboxykinase 2)
- Paics (PAICS bifunctional enzyme)
- CG5793 (uncharacterized protein)
- Ppcdc (Phosphopantothenoylcysteine decarboxylase)
- GC (gamma-glutamyl carboxylase)
- SamDC (S-adenosylmethionine decarboxylase)
- Pepck1 (Phosphoenolpyruvate carboxykinase 1)
- phr (photorepair)
- Cyp4g1 (Cytochrome P450 4g1)
- CG10184 (uncharacterized protein)
- r-l (rudimentary-like)
- Odc1 (Ornithine decarboxylase 1)
- Cyp4g15 (Cytochrome P450 4g15)
- Mocs1 (Molybdenum cofactor synthesis 1)
- CG11475 (uncharacterized protein)
- CG11474 (uncharacterized protein)
- Hmgcl (3-Hydroxymethyl-3-methylglutaryl-CoA lyase)
- Ald1 (Aldolase 1)
- Shmt (Serine hydroxymethyl transferase)
- Dera (Deoxyribose-phosphate aldolase)
- phr6-4 ((6-4)-photolyase)
- CG4161 (uncharacterized protein)
- Uxs (UDP-xylose synthase)
- Coq4 (Coenzyme Q4)
- Mvd (Mevalonate diphosphate decarboxylase)
- Urod (Uroporphyrinogen decarboxylase)
- Pisd (Phosphatidylserine decarboxylase)

Identifier: GO:0016830
Parent terms: is a lyase activity
Child terms with annotated genes: DNA photolyase activity (2); carboxy-lyase activity (23); aldehyde-lyase activity (9); oxo-acid-lyase activity (1); GTP 3',8'-cyclase activity (1); long-chain fatty aldehyde oxidative decarbonylase activity (2)
